microtubule cytoskeleton (GO:0015630)
Caenorhabditis elegans, WormEnrichr library GO Cellular Component AutoRIF

Set type: genes linked to the term through PubMed papers that mention both

Genes (148):
- klp-15 (Kinesin motor domain-containing protein)
- tpxl-1 (TPX2 domain-containing protein)
- che-12 (Crescerin-like protein che-12)
- pph-6 (Serine/threonine-protein phosphatase 6 catalytic subunit)
- ccpp-6 (Cytosolic carboxypeptidase 6)
- fem-2 (Protein phosphatase fem-2)
- nmy-2 (Myosin-11)
- plk-2 (Serine/threonine-protein kinase plk-2)
- egl-30 (Guanine nucleotide-binding protein subunit alpha)
- ajm-1 (Apical junction molecule;Apical junction molecule ajm-1)
- dlk-1 (Mitogen-activated protein kinase kinase kinase dlk-1)
- rack-1 (Small ribosomal subunit protein RACK1)
- daf-16 (Forkhead box protein O)
- unc-84 (Nuclear migration and anchoring protein unc-84)
- cul-3 (Cullin family profile domain-containing protein;Cullin neddylation domain-containing protein;Cullin-3)
- rad-51 (DNA repair protein RAD51 homolog)
- zyg-1 (putative serine/threonine-protein kinase zyg-1)
- dlg-1 (Disks large homolog 1)
- ari-1.1 (E3 ubiquitin-protein ligase ari-1.1)
- atat-2 (Alpha-tubulin N-acetyltransferase 2)
- cct-5 (T-complex protein 1 subunit epsilon)
- spd-1 (Protein regulator of cytokinesis 1)
- cgh-1 (ATP-dependent RNA helicase cgh-1)
- unc-43 (Calcium/calmodulin-dependent protein kinase II association-domain domain-containing protein;Calcium/calmodulin-dependent protein kinase type II)
- cls-3 (Protein CLASP-3)
- wrm-1 (Armadillo repeat-containing protein wrm-1)
- klp-7 (Kinesin-like protein)
- mec-17 (Alpha-tubulin N-acetyltransferase 1;N-acetyltransferase domain-containing protein)
- max-2 (Serine/threonine-protein kinase max-2;non-specific serine/threonine protein kinase)
- pkc-3 (Protein kinase C-like 3)
- sup-36 (SUPpressor)
- ced-10 (Ras-related protein ced-10)
- gpa-11 (Guanine nucleotide-binding protein alpha-11 subunit)
- mec-7 (Tubulin beta-1 chain)
- sun-1 (Sun domain-containing protein 1)
- exc-5 (DH domain-containing protein)
- fan-1 (Fanconi-associated nuclease;Fanconi-associated nuclease 1 homolog)
- sep-1 (Separin homolog sep-1)
- tcc-1 (Ribosome-binding protein 1)
- vab-10 (Calponin-homology (CH) domain-containing protein;GAR domain-containing protein;Microtubule-actin cross-linking factor 1;Nesprin-1;Spectrin beta chain)
- lin-14 (Protein lin-14)
- mei-1 (Meiotic spindle formation protein mei-1)
- mkk-4 (MAP kinase kinase mkk-4)
- klp-16 (Kinesin motor domain-containing protein)
- lin-5 (Spindle apparatus protein lin-5)
- cdka-1 (Cyclin-dependent kinase 5 activator 1)
- lig-4 (DNA ligase IV)
- myo-3 (Myosin-3)
- par-5 (14-3-3 domain-containing protein;14-3-3-like protein 1)
- rfl-1 (NEDD8-activating enzyme E1 catalytic subunit)
- dhc-1 (Dynein heavy chain, cytoplasmic)
- rsa-2 (Regulator of spindle assembly protein 2)
- hsf-1 (Heat shock transcription factor hsf-1)
- air-2 (Aurora/IPL1-related protein kinase 2)
- unc-44 (AO66 ankyrin;Ankyrin-2;Trans-sialidase;UNC-44;ZU5 domain-containing protein)
- mec-12 (Detyrosinated tubulin alpha-3 chain)
- rhgf-1 (Guanine nucleotide exchange factor)
- lin-41 (Protein lin-41)
- hecd-1 (E3 ubiquitin-protein ligase;E3 ubiquitin-protein ligase hecd-1)
- hal-2 (Coiled-coil domain-containing protein)
- kin-19 (Casein kinase I isoform alpha)
- mbk-2 (Dual specificity tyrosine-phosphorylation-regulated kinase mbk-2)
- ttll-11 (Tubulin polyglutamylase ttll-11)
- inft-2 (FH2 domain-containing protein)
- unc-53 (Adapter protein unc-53;Calponin-homology (CH) domain-containing protein)
- ftt-2 (14-3-3 domain-containing protein;14-3-3-like protein 2)
- hal-3 (uncharacterized protein)
- cdc-42 (Cell division control protein 42 homolog)
- cct-7 (T-complex protein 1 subunit eta)
- ccpp-1 (Cytosolic carboxypeptidase 1)
- tir-1 (ADP-ribosyl cyclase/cyclic ADP-ribose hydrolase;NAD(+) hydrolase tir-1;Sterile alpha and TIR motif-containing protein 1)
- ptl-1 (Microtubule-associated protein)
- cls-2 (Protein CLASP-2;TOG domain-containing protein)
- unc-116 (Kinesin heavy chain)
- gpr-2 (G-protein regulator 2)
- rsa-1 (Serine/threonine-protein phosphatase 2A regulatory subunit rsa-1)
- rho-1 (Ras-like GTP-binding protein rhoA)
- cul-2 (Cullin-2)
- sas-1 (C2 domain-containing protein)
- cil-7 (CILiary localization)
- ptrn-1 (Patronin (microtubule-binding protein) homolog)
- zyg-12 (Zygote defective protein 12)
- him-8 (C2H2-type domain-containing protein)
- par-3 (PDZ domain-containing protein;Partitioning defective protein 3)
- noca-1 (Non-centrosomal microtubule array protein 1)
- alg-1 (Protein argonaute-1)
- mel-11 (cGMP-dependent protein kinase interacting domain-containing protein)
- gsk-3 (Glycogen synthase kinase-3)
- dyf-11 (TRAF3-interacting protein 1)
- vab-19 (ANK_REP_REGION domain-containing protein)
- ags-3 (Activator of G protein signaling;TPR_REGION domain-containing protein;Tetratricopeptide repeat protein 28)
- cebp-1 (CCAAT/enhancer-binding protein homolog 1)
- unc-83 (KASH domain-containing protein;Nuclear migration protein unc-83)
- src-1 (Tyrosine protein-kinase src-1)
- pept-1 (Peptide transporter family 1)
- ins-22 (putative insulin-like peptide alpha-type 2)
- exc-6 (Excretory canal abnormal protein 6)
- pmk-3 (Mitogen-activated protein kinase pmk-3;mitogen-activated protein kinase)
- tba-6 (Tubulin alpha chain)
- mes-1 (Protein mes-1)
- sas-5 (Spindle assembly abnormal protein 5)
- ani-1 (Anillin-like protein 1)
- par-6 (Partitioning defective protein 6)
- aspm-1 (Calponin-homology (CH) domain-containing protein)
- let-502 (Rho-associated protein kinase let-502)
- mesp-1 (MEiotic SPindle)
- mel-26 (Protein maternal effect lethal 26;Protein roadkill)
- cyk-1 (WAPL domain-containing protein)
- coel-1 (Tubulin-specific chaperone cofactor E-like protein)
- daf-4 (Cell surface receptor daf-4;Serine/threonine-protein kinase receptor;receptor protein serine/threonine kinase)
- zen-4 (Kinesin-like protein)
- ubc-18 (Ubiquitin-conjugating enzyme E2 ubc-18)
- cdk-1 (Cyclin-dependent kinase 1)
- mei-2 (Meiotic spindle formation protein 2)
- map-2 (Methionine aminopeptidase 2)
- mex-6 (Zinc finger protein mex-6)
- gpa-16 (Guanine nucleotide-binding protein alpha-16 subunit)
- fhod-1 (FH1/FH2 domain-containing protein 3;FH1/FH2 domain-containing protein 3-like;Formin HOmology Domain)
- tba-5 (Tubulin alpha chain)
- goa-1 (Guanine nucleotide-binding protein G(o) subunit alpha)
- rab-3 (Ras-related protein Rab-3)
- pha-1 (F-box domain-containing protein;FTH domain-containing protein)
- sup-37 (C2H2-type domain-containing protein)
- spd-2 (Spindle-defective protein 2)
- sma-5 (Mitogen-activated protein kinase sma-5;Protein kinase domain-containing protein)
- ppfr-1 (Serine/threonine-protein phosphatase 4 regulatory subunit 1)
- zyg-9 (Zygote defective protein 9)
- unc-33 (Amidohydrolase-related domain-containing protein;Protein unc-33)
- let-99 (Protein let-99)
- mex-5 (Zinc finger protein mex-5)
- spd-5 (Spindle-defective protein 5)
- lin-35 (Retinoblastoma-like protein homolog lin-35)
- sup-35 (Regulator of microtubule dynamics protein 1)
- skp-1 (mammalian SKIP (Ski interacting protein) homolog)
- sas-6 (Spindle assembly abnormal protein 6)
- tbb-4 (Tubulin beta-4 chain)
- ifb-2 (Intermediate filament protein ifb-2)
- zyg-8 (Serine/threonine-protein kinase zyg-8)
- vab-8 (Kinesin-like protein vab-8)
- nsy-1 (Mitogen-activated protein kinase kinase kinase nsy-1;mitogen-activated protein kinase kinase kinase)
- klp-18 (Kinesin motor domain-containing protein)
- gpr-1 (G-protein regulator 1)
- lin-28 (Protein lin-28)
- txdc-9 (Thioredoxin domain-containing protein 9)
- plk-1 (Serine/threonine-protein kinase plk-1)
- pak-1 (Serine/threonine-protein kinase pak-1)
- dyn-1 (Dynamin)
- ebp-2 (Calponin homology domain-containing protein)
